Organism: Homo sapiens
Source: Enrichr library PFOCR Pathways 2023
Set type: genes read from a pathway figure of a published paper
Resource: https://pfocr.wikipathways.org/

Genes (16):
AIFM2, APAF1, ATM, ATR, BID, CASP3, CASP9, CD2, CDK2, CDK4, COP1, MDM2, MYC, PERP, PTEN, TSC2

Gene list: PMC6861914 F6
Study: PMC6861914
